# congenital disorder of glycosylation Ie

Organism: Caenorhabditis elegans
Source: Alliance of Genome Resources disease annotations
Evidence codes: IEA electronic annotation

A congenital disorder of glycosylation I that is characterized by psychomotor delay, seizures, hypotonia, facial dysmorphism and microcephaly and has material basis in homozygous or compound heterozygous mutation in the DPM1 gene on chromosome 20q13.

Associated genes (1):
- dpm-1 (Dolichol-phosphate mannosyltransferase subunit 1): implicated via orthology, IEA based on DPM1 (Hsa)

Identifier: DOID:0080557
Synonyms: CDG1E; CDG Ie; CDGIe; congenital disorder of glycosylation 1e; congenital disorder of glycosylation type 1E; congenital disorder of glycosylation, type IE
Parent terms: is a congenital disorder of glycosylation type I; is a autosomal recessive disease
